Organism: Homo sapiens
Source: miEAA, NPInter mature

microRNAs (51):
hsa-miR-1224-3p hsa-miR-1246 hsa-miR-1262 hsa-miR-1265 hsa-miR-1270 hsa-miR-1275 hsa-miR-134-5p hsa-miR-146b-3p hsa-miR-148a-3p hsa-miR-148b-3p hsa-miR-152-3p hsa-miR-185-3p hsa-miR-23a-3p hsa-miR-23b-3p hsa-miR-3118 hsa-miR-3123 hsa-miR-3169 hsa-miR-3176 hsa-miR-3179 hsa-miR-3190-5p hsa-miR-326 hsa-miR-330-3p hsa-miR-342-3p hsa-miR-345-5p hsa-miR-34a-3p
hsa-miR-34b-3p hsa-miR-34c-3p hsa-miR-374a-3p hsa-miR-423-3p hsa-miR-4271 hsa-miR-4302 hsa-miR-4318 hsa-miR-432-3p hsa-miR-449a hsa-miR-449b-3p hsa-miR-449c-3p hsa-miR-485-3p hsa-miR-486-3p hsa-miR-548a-3p hsa-miR-548e-3p hsa-miR-548f-3p hsa-miR-620 hsa-miR-628-3p hsa-miR-644a hsa-miR-659-3p hsa-miR-661 hsa-miR-7-2-3p hsa-miR-759 hsa-miR-760 hsa-miR-762
hsa-miR-890

microRNA set: XIRP1
